Gene set: PMC2263127-pone.0001816.s001.xls-EGFR Down Creighton-Symbol EGFR
Species: Homo sapiens
Database: Enrichr library Rummagene kinases
Study: PMC2263127
Set type: gene sets mined from supplementary tables of open-access papers
Resource: https://rummagene.com/

Genes (880):
AAR2, ABCA3, ABCA5, ABCF2, ABCF2-H2BK1, ABHD11, ABHD2, ACAA1, ACACB, ACKR3, ACLY, ACO1, ACOT1, ACOT13, ACOT2, ACOX3, ACP1, ACP6, ADCK2, ADCY9, ADGRG1, ADH5, ADIPOR2, ADNP, AFDN,
AGO1, AGR2, AHCY, AHNAK2, AK2, AKAP7, AKTIP, ALDH3A2, AMZ2, ANAPC5, ANGEL1, ANK3, ANKMY2, ANKRA2, ANO10, ANXA9, AP3S1, AP5M1, APAF1, APIP, APOE, APPBP2, AQR, AR, ARF5,
ARFGEF2, ARHGAP11A, ARHGAP4, ARHGEF9, ARL1, ARL4A, ARL6IP5, ARMC9, ARMCX1, ARMCX6, ASB13, ATAD2, ATF5, ATF7IP, ATP11A, ATP13A1, ATP2A3, ATP5F1A, ATP5F1C, ATP5MC1, ATP5MF, ATP5MJ, ATP6AP1, ATP6V0A4, ATP6V0B,
ATP6V0E1, ATP6V0E2, ATP6V1F, ATP8A1, ATRAID, AURKA, AURKB, AVL9, AVPI1, B4GALT7, BAD, BAG1, BARD1, BASP1, BBS4, BCKDHA, BCL2, BCS1L, BDH1, BDKRB2, BEX3, BIRC5, BLTP2, BLVRA, BNIP1,
BNIP3L, BPTF, BRCC3, BRIP1, BTD, BTG1, BUB1, BUB1B, C2CD5, CADM1, CALM1, CALML5, CANX, CARF, CASP6, CAT, CBX1, CCDC170, CCDC28A, CCDC47, CCHCR1, CCNB2, CCNG1, CD151, CD300A,
CD302, CDC25B, CDC42EP4, CDK13, CDK5, CDKN2C, CDKN2D, CDYL, CELSR2, CELSR3, CENPM, CENPU, CEP43, CERS2, CETN2, CFAP206, CGREF1, CHCHD3, CHD3, CHD4, CHPT1, CHST12, CHST5, CHST6, CITED2,
CKS1B, CLDN3, CLEC11A, CLK1, CLN3, CNOT6, COA3, COIL, COMMD4, COMMD8, COPS6, COPS8, COQ7, COQ8A, COX11, COX5B, COX6C, CPE, CPS1, CRBN, CREB3L2, CREBL2, CREBZF, CRYZ, CSE1L,
CTNND2, CTSB, CTSD, CTSH, CUL1, CUL3, CUX1, CYBA, CYP26B1, CYP2J2, DAG1, DBP, DCAF11, DCAF6, DCLRE1B, DCPH1, DCTPP1, DDAH1, DDAH2, DDB2, DDR1, DDX27, DDX41, DDX46, DEPDC1,
DERA, DGCR6, DGCR6L, DHX40, DIAPH2, DKC1, DLC1, DMXL2, DNAJB12, DNAJC9, DNASE1L1, DNPEP, DOP1B, DPYSL2, DRD1, DSG2, DSN1, DTYMK, DYNLT3, E2F8, ECI2, EFCAB11, EFCAB14, EFHD1, EFNA4,
EFNB2, EHF, EIF2B1, EIF3E, EIF4B, ELAPOR1, ELF5, ELOVL5, ELP5, EMC9, EMD, ENDOG, ENPEP, ENPP4, ENTPD1, ENTREP3, EPB41L1, EPM2A, EPS15, EPS8, ERBB3, ERCC5, ERGIC3, ESR1, F12,
FAAH, FAM149B1, FAM162A, FAM168A, FAM216A, FAM234B, FAM3A, FAM50A, FAM53B, FAM8A1, FANCI, FASTK, FBXO28, FBXO41, FBXO9, FECH, FGF12, FGFR4, FIG4, FIS1, FLAD1, FLNB, FN3KRP, FOXN3, FPGT,
FRAT1, FRAT2, FTL, FTO, FUCA1, FUT9, FXYD3, G6PC3, GABARAP, GABRB3, GALC, GALNT11, GALNT12, GALR2, GAPVD1, GAS2L1, GAS6, GATD3, GBA1, GCAT, GCHFR, GCLC, GDI2, GGA2, GGCT,
GID8, GIGYF2, GLA, GLB1, GLT8D1, GM2A, GNA14, GNAS, GNG12, GNPAT, GOLM1, GPBP1L1, GPC5, GPD1L, GPS2, GPSM2, GRHPR, GRK6, GRN, GSS, GSTM4, GTF2E1, GULP1, GUSB, H2AZ2,
H2BC5, H3-3A, H3-5, HACD3, HADH, HAGH, HBP1, HCFC1, HCFC1R1, HEBP1, HECA, HECTD3, HEMK1, HEXA, HIGD2A, HIGD2B, HILPDA, HIRIP3, HLA-DRB1, HLA-DRB3, HLA-DRB4, HLA-DRB5, HMGB3, HMGN3, HMMR,
HNRNPAB, HNRNPH1, HOXC13, HOXC6, HPGD, HSD17B11, HSF2, HSPA4L, HUS1, ICMT, ID2, IDH1, IDH3G, IFT122, IFT52, IFT74, IGFBP5, IGSF3, IK, IMPDH1, ING2, IRS1, ISOC1, ITGAE, ITGB3BP,
ITGB5, ITM2C, ITPK1, ITPRID2, IVD, JARID2, JTB, KAT6B, KATNA1, KATNB1, KAZALD1, KCNK15, KCNK2, KCNK5, KHK, KIF20A, KIF2C, KIF3C, KIF4A, KIF4B, KIF5C, KLHDC3, KRT13, KRT19, KRT24,
LAMTOR2, LANCL1, LANCL2, LARGE1, LCMT1, LIMA1, LIN7A, LLGL2, LMAN2, LONP2, LRPAP1, LRRC1, LRRC40, LSM14A, LSM4, LSM8, LSS, LTA4H, LTBP1, LUC7L2, LYRM2, MADD, MAGED2, MAGEH1, MAN2B2,
MANBA, MAPK13, MAPK9, MARCKS, MARCKSL1, MAST2, MATCAP2, MBD3, MBOAT7, MCF2L, MCM10, MCM2, MCM5, MCOLN1, MCOLN3, MCTP1, MDC1, MECOM, MECP2, MED13, MED16, MED21, MED8, MEST, MET,
METTL3, MFF, MGAT4B, MGST2, MKI67, MKLN1, MKRN1, MKRN4P, MLF1, MLPH, MOCS2, MPHOSPH9, MRPS6, MRS2, MSH2, MSH6, MSMB, MSRB2, MSX2, MTCP1, MTIF2, MTMR1, MTMR4, MUC5AC, MXD3,
MYB, MYCBP, MYH10, MYT1, N4BP3, NAA10, NAA11, NAGA, NAP1L1, NAPG, NARS1, NASP, NBR1, NCAM2, NCAPD3, NCAPG2, NCAPH, NDUFA2, NDUFA3, NDUFA7, NDUFA8, NDUFB1, NDUFB11, NDUFB2, NDUFB8,
NDUFS5, NECAB3, NET1, NFIB, NHERF1, NHP2, NIPSNAP2, NME3, NMU, NOSIP, NOTCH2, NPAT, NPC2, NPM1, NPRL2, NR4A2, NR5A2, NREP, NSD1, NT5E, NUDCD3, NUDT4, NUDT6, NUMA1, NUP205,
NUP43, OBSL1, ORC5, ORC6, OSBPL9, OSER1, OSR2, OVOL2, P2RX4, P4HTM, PABPC4, PAFAH1B3, PAGR1, PAK4, PARP6, PASK, PBX1, PBX3, PCCB, PCIF1, PCLAF, PCMT1, PCNA, PCP4, PCYOX1,
PCYT2, PDCD2, PDCD4, PDE6D, PDK2, PDZK1, PDZK1P1, PERP, PEX14, PEX7, PGAM1, PGAM4, PGM1, PGR, PHF10, PIAS2, PIGF, PIGO, PIGP, PIGV, PIK3C3, PIN1, PINK1, PKIG, PLAAT3,
PLK4, PLPP2, PLPP3, PMPCB, PMVK, PNRC1, PNRC2, POLA2, POLD3, POLG2, POLR2E, POLR2J, POLR2J2, POLR2J3, POLR2L, POMT1, POT1, PPCDC, PPDPF, PPIA, PPIE, PPM1D, PPOX, PPT1, PRAF2,
PRDM4, PRELID3A, PRICKLE4, PRKACB, PRKD3, PRKRIP1, PRMT2, PROS1, PRPF31, PRPF6, PRPF8, PRPSAP1, PSMA2, PSMA7, PSMC2, PSMC5, PSMD12, PSMD4, PTP4A1, PTPN6, PTPRF, PTTG1, PTTG1IP, PTTG2, PTTG3P,
PXMP4, QPRT, QTMAN, RAB13, RAB26, RAB40A, RAB40AL, RAB40B, RABEP2, RACK1, RAD50, RAD54L, RALBP1, RALGAPB, RANBP9, RASGRP1, RBFA, RBL2, RBM28, RCN1, RECQL, REEP1, REEP4, REL, REPIN1,
RET, RETREG2, RFC1, RFTN1, RFX5, RFXANK, RGL2, RHOB, RHOBTB1, RIC8B, RMC1, RMI1, RMND1, RNF103, RNF11, RNF130, RNF167, RNF32, RNF43, RPA1, RPL13A, RPL15, RPL18, RPL37A, RPL37AP8,
RPP25, RPS15, RPS19, RPS21, RPS6KA5, RRAGD, RTF2, RUFY1, RUSC1, RUVBL2, S100A13, SAP130, SAYSD1, SCG2, SCRIB, SDC2, SDHA, SEMA3B, SEMA3F, SERPINA1, SESN1, SF3B3, SGCB, SGCG, SGSM2,
SH3BP5, SHMT1, SIAH1, SIPA1L1, SIVA1, SLC10A3, SLC11A2, SLC15A2, SLC19A1, SLC1A1, SLC25A10, SLC25A11, SLC25A4, SLC27A2, SLC27A3, SLC35A3, SLC35E3, SLC35H1, SLC37A4, SLC39A6, SLC39A8, SLC41A3, SLC4A2, SLC50A1, SMAD2,
SMARCAL1, SMARCE1, SMC4, SMG5, SND1, SNRNP200, SNRNP25, SNX10, SNX2, SNX7, SOCS6, SOD1, SORL1, SORT1, SOS1, SOX12, SPAG5, SPOP, SPSB3, SPTBN1, SSR4, SSX2IP, ST7, ST8SIA3, STAU1,
STIL, STRADA, STX7, STX8, SUOX, SUPT4H1, SUSD4, SYNJ2, SYPL1, TAB2, TACC3, TAF4, TAGLN, TARBP1, TARS2, TASOR, TBCD, TCEAL1, TCF3, TCFL5, TDP1, TECR, TFDP1, TFDP3, TFF1,
TGIF2, THOC6, TIAM1, TJP3, TK1, TM7SF2, TM9SF4, TMBIM1, TMEM14A, TMEM164, TMEM183A, TMEM183BP, TMEM222, TMEM59, TMEM94, TMEM97, TMOD2, TNKS, TNPO3, TOB1, TOM1L1, TOP2A, TOPBP1, TPD52L1, TPGS2,
TPX2, TRA2A, TRAK2, TREX2, TRIM23, TRIM24, TRIM45, TRIM52, TRIP13, TRMT2B, TSC22D3, TSEN34, TSPAN6, TST, TTC39A, TUBA1A, TUBGCP2, TUSC2, TXNL4A, UBE2L3, UBE2L5, UBE3B, UBL4A, UCKL1, UFC1,
UIMC1, ULK2, UNC119, UNC13B, UNG, UPF1, UQCC1, UQCR10, UQCRB, UQCRH, UQCRHL, UROD, USP1, UST, VAMP7, VBP1, VKORC1, VPS41, VRK1, VTCN1, VTI1B, WASHC2A, WASHC2C, WBP4, WDR7,
WIPI2, WRAP53, WWOX, WWP1, XPC, XPO7, YBX1, YTHDC2, YTHDF1, ZDHHC3, ZGPAT, ZKSCAN1, ZMPSTE24, ZMYM1, ZMYM4, ZNF142, ZNF235, ZNF239, ZNF267, ZNF318, ZNF354A, ZNF444, ZNF512B, ZNF592, ZNF688,
ZNF76, ZNF836, ZNF841, ZNF880, ZWINT
